GO term: IMP cyclohydrolase activity
Species: Gallus gallus
Database: Gene Ontology annotations
Description: Catalysis of the reaction: IMP + H2O = 5-formamido-1-(5-phosphoribosyl)imidazole-4-carboxamide.
Identifier: GO:0003937
Parent terms: is a cyclohydrolase activity
Aspect: molecular function
Evidence codes: IBA biological aspect of ancestor; IEA electronic annotation; ISS sequence or structural similarity

Genes annotated directly (1):
- ATIC (5-aminoimidazole-4-carboxamide ribonucleotide formyltransferase/IMP cyclohydrolase): enables, IEA; IBA; ISS
